Organism: Homo sapiens
Source: DisGeNET, all sources
Class: Disease or Syndrome

Score below 0.1, mostly text-mined (6):
CCND1, CD1A, CD19, ICAM3, CD83, SEMA6A

Disease: Dermatopathic lymphadenitis
UMLS: C0272398
